Abnormal Long Bone Epiphyseal Ossification Zone Morphology MP:0006399
Mus musculus, Enrichr library MGI Mammalian Phenotype Level 4 2024

Set type: genes associated with a phenotype
Resource: http://www.informatics.jax.org/

Genes (9):
Thra, Dusp6, Gsx1, Col2a1, Fgfr3, Dym, Fgfr2, Runx2, Ptpn2
